FRK
Homo sapiens, Harmonizome dataset Kinase Library Tyrosine Kinome Atlas

fyn-related Src family tyrosine kinase. The protein encoded by this gene belongs to the TYR family of protein kinases. This tyrosine kinase is a nuclear protein and may function during G1 and S phase of the cell cycle and suppress growth. [provided by RefSeq, Jul 2008] (NCBI Entrez Gene Database, 2444)

Set type: kinase
Association: substrate-kinase associations from high-thorughput and low-thoroughput phosphoproteomics data
Measurement: protein expression by mass spectrometry

Genes (100):
- LSM14B (LSM family member 14B)
- RABGAP1L (RAB GTPase activating protein 1 like)
- DAPP1 (dual adaptor of phosphotyrosine and 3-phosphoinositides 1)
- UBE2E2 (ubiquitin conjugating enzyme E2 E2)
- UBE2E1 (ubiquitin conjugating enzyme E2 E1)
- UBE2E3 (ubiquitin conjugating enzyme E2 E3)
- ARHGEF15 (Rho guanine nucleotide exchange factor 15)
- DPH6 (diphthamine biosynthesis 6)
- EPB41L5 (erythrocyte membrane protein band 4.1 like 5)
- LILRB1 (leukocyte immunoglobulin like receptor B1)
- CHD2 (chromodomain helicase DNA binding protein 2)
- CYP19A1 (cytochrome P450 family 19 subfamily A member 1)
- GTF2E1 (general transcription factor IIE subunit 1)
- PCYOX1 (prenylcysteine oxidase 1)
- SMG8 (SMG8 nonsense mediated mRNA decay factor)
- LY6G6F (lymphocyte antigen 6 family member G6F)
- PLCL2 (phospholipase C like 2)
- CKS2 (CDC28 protein kinase regulatory subunit 2)
- CD300LB (CD300 molecule like family member b)
- TEX2 (testis expressed 2)
- LOC102725035 (leukocyte immunoglobulin-like receptor subfamily B member 3)
- R3HCC1L (R3H domain and coiled-coil containing 1 like)
- MAGED2 (MAGE family member D2)
- IKZF3 (IKAROS family zinc finger 3)
- FBXO9 (F-box protein 9)
- FCRL6 (Fc receptor like 6)
- MAGI1 (membrane associated guanylate kinase, WW and PDZ domain containing 1)
- RBM25 (RNA binding motif protein 25)
- PTPRH (protein tyrosine phosphatase receptor type H)
- RPS10 (ribosomal protein S10)
- RPS10-NUDT3 (RPS10-NUDT3 readthrough)
- ARAP3 (ArfGAP with RhoGAP domain, ankyrin repeat and PH domain 3)
- TRIP11 (thyroid hormone receptor interactor 11)
- PDCD4 (programmed cell death 4)
- ASPM (assembly factor for spindle microtubules)
- PTPRB (protein tyrosine phosphatase receptor type B)
- CHAF1B (chromatin assembly factor 1 subunit B)
- AFG2B (AAA ATPase AFG2B)
- ELP3 (elongator acetyltransferase complex subunit 3)
- COPB2 (coat protein complex I subunit beta 2)
- KAT2B (lysine acetyltransferase 2B)
- SCAF8 (SR-related CTD associated factor 8)
- RGS10 (regulator of G protein signaling 10)
- TRIM25 (tripartite motif containing 25)
- TCHP (trichoplein keratin filament binding)
- NFYA (nuclear transcription factor Y subunit alpha)
- CSNK2A2 (casein kinase 2 alpha 2)
- SH3GLB1 (SH3 domain containing GRB2 like, endophilin B1)
- SH3GLB2 (SH3 domain containing GRB2 like, endophilin B2)
- FHIT (fragile histidine triad diadenosine triphosphatase)
- ZCCHC3 (zinc finger CCHC-type containing 3)
- CHERP (calcium homeostasis endoplasmic reticulum protein)
- ACOX1 (acyl-CoA oxidase 1)
- RPL10A (ribosomal protein L10a)
- EML4 (EMAP like 4)
- EXPH5 (exophilin 5)
- TWF1 (twinfilin actin binding protein 1)
- CCT8 (chaperonin containing TCP1 subunit 8)
- SIPA1L1 (signal induced proliferation associated 1 like 1)
- FKBP6 (FKBP prolyl isomerase family member 6 (inactive))
- CNOT9 (CCR4-NOT transcription complex subunit 9)
- DAB1 (DAB adaptor protein 1)
- MRPS27 (mitochondrial ribosomal protein S27)
- VPS28 (VPS28 subunit of ESCRT-I)
- MCC (MCC regulator of Wnt signaling pathway)
- VPS35 (VPS35 retromer complex component)
- NYAP2 (neuronal tyrosine-phosphorylated phosphoinositide-3-kinase adaptor 2)
- SMC4 (structural maintenance of chromosomes 4)
- LILRB2 (leukocyte immunoglobulin like receptor B2)
- C9orf78 (chromosome 9 open reading frame 78)
- ZNF169 (zinc finger protein 169)
- CEP89 (centrosomal protein 89)
- TGFB1I1 (transforming growth factor beta 1 induced transcript 1)
- GCSAML (germinal center associated signaling and motility like)
- NDUFB5 (NADH:ubiquinone oxidoreductase subunit B5)
- MCEMP1 (mast cell expressed membrane protein 1)
- DOK3 (docking protein 3)
- MTO1 (mitochondrial tRNA translation optimization 1)
- BCAS2 (BCAS2 pre-mRNA processing factor)
- RFTN1 (raftlin, lipid raft linker 1)
- PRRC2B (proline rich coiled-coil 2B)
- UTRN (utrophin)
- STARD13 (StAR related lipid transfer domain containing 13)
- GMPPA (GDP-mannose pyrophosphorylase A)
- CLEC12B (C-type lectin domain family 12 member B)
- PAFAH1B1 (platelet activating factor acetylhydrolase 1b regulatory subunit 1)
- CKAP4 (cytoskeleton associated protein 4)
- KAT2A (lysine acetyltransferase 2A)
- GCHFR (GTP cyclohydrolase I feedback regulator)
- FHOD1 (formin homology 2 domain containing 1)
- ZNF512 (zinc finger protein 512)
- CD244 (CD244 molecule)
- EPB41 (erythrocyte membrane protein band 4.1)
- SLCO3A1 (solute carrier organic anion transporter family member 3A1)
- KLC3 (kinesin light chain 3)
- RRM1 (ribonucleotide reductase catalytic subunit M1)
- PPP2R5E (protein phosphatase 2 regulatory subunit B'epsilon)
- PSME3IP1 (proteasome activator subunit 3 interacting protein 1)
- TIMMDC1 (translocase of inner mitochondrial membrane domain containing 1)
- LURAP1L (leucine rich adaptor protein 1 like)
